Gene list: abnormal long bone epiphyseal ossification zone morphology
Species: Mus musculus (genes given as human orthologs)
Database: Harmonizome dataset MPO Gene-Phenotype Associations
Description: any structural anomaly of the layer of the epiphyseal plate where new bone matrix is deposited (Mammalian Phenotype Ontology, MP_0006399)
Link: http://www.informatics.jax.org/searches/Phat.cgi?id=MP:0006399
Set type: phenotype
Association: gene-phenotype associations from phenotyping studies of knockout mice
Measurement: association by various assays depending on phenotype

Genes (7):
- THRA (thyroid hormone receptor alpha)
- GSX1 (GS homeobox 1)
- DYM (dymeclin)
- RUNX2 (RUNX family transcription factor 2)
- COL2A1 (collagen type II alpha 1 chain)
- DUSP6 (dual specificity phosphatase 6)
- PTPN2 (protein tyrosine phosphatase non-receptor type 2)
